Compounds and their targets, DGIdb
Organism: Homo sapiens

ANGIOTENSIN A: AGTR1 (agonist; GuideToPharmacology); AGTR2 (agonist; GuideToPharmacology)
ANGIOTENSIN II: AGTR1 (agonist; GuideToPharmacology, PharmGKB, TTD); AGTR2 (agonist; GuideToPharmacology, TTD)
EPROSARTAN MESYLATE: AGTR1 (inhibitor; ChEMBL)
AZILSARTAN KAMEDOXOMIL: AGTR1 (inhibitor; ChEMBL)
FIMASARTAN: AGTR1 (inhibitor; ChEMBL)
TASOSARTAN: AGTR1 (inhibitor; ChEMBL, GuideToPharmacology, TEND, TTD, TdgClinicalTrial)
VALSARTAN: AGTR1 (inhibitor; ChEMBL, GuideToPharmacology, TEND, TTD, TdgClinicalTrial); SLCO1B1 (PharmGKB)
OLMESARTAN MEDOXOMIL: AGTR1 (inhibitor; ChEMBL, GuideToPharmacology, TEND, TTD, TdgClinicalTrial); SLCO1B1 (PharmGKB); ALB (DTC)
TRV-120027: AGTR1 (inhibitor; ChEMBL, GuideToPharmacology, TTD)
AZILSARTAN MEDOXOMIL: AGTR1 (inhibitor; ChEMBL, GuideToPharmacology, TTD, TdgClinicalTrial)
SPARSENTAN: AGTR1 (inhibitor; ChEMBL, GuideToPharmacology, TTD, TdgClinicalTrial); EDNRA (inhibitor; ChEMBL, GuideToPharmacology, TTD, TdgClinicalTrial); AGTR2 (TdgClinicalTrial)
SARALASIN ACETATE: AGTR1 (inhibitor; ChEMBL, TTD)
[SAR1,ILE8]ANG-II: AGTR1 (inhibitor; GuideToPharmacology)
LY301875: AGTR1 (inhibitor; GuideToPharmacology)
N,N`-BIS-ALKYL BUTYLIMMIDAZOLE 12B: AGTR1 (inhibitor; GuideToPharmacology)
[SAR1,GLY4,GLY8]ANG-II: AGTR1 (inhibitor; GuideToPharmacology)
5-BUTYL-METHYL IMMIDAZOLE CARBOXYLATE 30: AGTR1 (inhibitor; GuideToPharmacology)
LY303336: AGTR1 (inhibitor; GuideToPharmacology)
EXP3174: AGTR1 (inhibitor; GuideToPharmacology)
[SAR1,ALA8]ANG-II: AGTR1 (inhibitor; GuideToPharmacology)
[SAR1,ILE4,ILE8]ANG-II: AGTR1 (inhibitor; GuideToPharmacology)
COMPOUND 1 [PMID: 28379944]: AGTR1 (inhibitor; GuideToPharmacology); AGTR2 (inhibitor; GuideToPharmacology)
EPROSARTAN: AGTR1 (inhibitor; GuideToPharmacology, TEND, TTD, TdgClinicalTrial)
MP-157: AGTR2 (TTD)
1-(biphenyl-4-yl-methyl)-1H-imidazole derivative 1: AGTR2 (TTD)
Hypertension NCE: AGTR2 (TTD)
Phenylpyridine derivative 3: AGTR2 (TTD)
PMID25416646-Compound-Figure5-E: AGTR2 (TTD)
SARALASIN: AGTR2 (TTD); AGTR1 (TTD)
CGP42112: AGTR2 (agonist; GuideToPharmacology)
COMPOUND 21 [PMID: 22802221]: AGTR2 (agonist; GuideToPharmacology)
NOVOKININ: AGTR2 (agonist; GuideToPharmacology)
ANGIOTENSIN III: AGTR2 (agonist; GuideToPharmacology); AGTR1 (agonist; GuideToPharmacology)
OLODANRIGAN: AGTR2 (inhibitor; ChEMBL, GuideToPharmacology, TTD)
COMPOUND 2 [PMID: 28379944]: AGTR2 (inhibitor; GuideToPharmacology); AGTR1 (inhibitor; GuideToPharmacology)
LUMASIRAN: AGXT (PharmGKB)
NEDOSIRAN: AGXT (PharmGKB)
3-DEAZAADENOSINE: AHCY (inhibitor; GuideToPharmacology)
QUINALPHOS: AHR (DTC)
GNF-PF-4328: AHR (DTC)
